Organism: Homo sapiens
Source: DGIdb

Targets (5):
- GMNN (geminin DNA replication inhibitor): DTC
- CREBBP (CREB binding lysine acetyltransferase): DTC
- IDH1 (isocitrate dehydrogenase (NADP(+)) 1): DTC
- ATAD5 (ATPase family AAA domain containing 5): DTC
- SMAD3 (SMAD family member 3): DTC

Compound: DNDI1417457
